Organism: Macaca mulatta
Source: Gene Ontology annotations
Aspect: biological process
Evidence codes: IBA biological aspect of ancestor; IEA electronic annotation

Genes annotated directly (1):
- BICD1 (BICD cargo adaptor 1): involved in, IBA; IEA

Genes annotated directly: involved in, IEA (13):
CLU, LDLRAP1, C3, HIP1, SERPINE1, B2M, RAB21, HFE, TF, VTN, CCR7, PPT1, CBL

Further genes annotated to more specific terms (25):
- AHI1 (Abelson helper integration site 1)
- ANGPT1 (angiopoietin 1)
- ANXA2 (annexin A2)
- APLNR (apelin receptor)
- ARRB1 (arrestin beta 1)
- ARRB2 (arrestin beta 2)
- ATAD1 (ATPase family AAA domain containing 1)
- CD63 (CD63 molecule)
- DAB2 (DAB adaptor protein 2)
- DGKD (diacylglycerol kinase delta)
- EGF (epidermal growth factor)
- FMR1 (Fragile X messenger ribonucleoprotein 1)
- GREM1 (gremlin 1, DAN family BMP antagonist)
- INSR (insulin receptor)
- MAGI2 (membrane associated guanylate kinase, WW and PDZ domain containing 2)
- NTF3 (neurotrophin 3)
- PCSK9 (proprotein convertase subtilisin/kexin type 9)
- PICK1 (protein interacting with PRKCA 1)
- PLCG2 (phospholipase C gamma 2)
- SELE (selectin E)
- SFRP4 (secreted frizzled related protein 4)
- SYK (spleen associated tyrosine kinase)
- TBC1D5 (TBC1 domain family member 5)
- VEGFA (vascular endothelial growth factor A)
- WNT3A (Wnt family member 3A)

GO term: positive regulation of receptor-mediated endocytosis
Any process that activates or increases the frequency, rate or extent of receptor mediated endocytosis, the uptake of external materials by cells, utilizing receptors to ensure specificity of transport.
Identifier: GO:0048260
Synonyms: positive regulation of receptor mediated endocytosis; up regulation of receptor mediated endocytosis; up-regulation of receptor mediated endocytosis; upregulation of receptor mediated endocytosis
Parent terms: is a positive regulation of endocytosis; is a regulation of receptor-mediated endocytosis
Regulates: positively regulates receptor-mediated endocytosis
Child terms with annotated genes: positive regulation of receptor internalization (22); positive regulation of receptor-mediated endocytosis involved in cholesterol transport (2); positive regulation of clathrin-dependent endocytosis (2)
